midgut epithelium
Mus musculus, Alliance of Genome Resources curated wild-type expression

Identifier: EMAPA:16569
Parent terms: is a gut epithelium; part of midgut; part of midgut mucosa
Child terms with annotated genes: midgut loop epithelium (4); duodenum caudal part epithelium (5); jejunum epithelium (24); cecum epithelium (6)
Aspect: anatomical structure

Genes expressed here (50):
- Afp (alpha fetoprotein): (TS15, RNA in situ) PMID:11430694; (TS21, RNA in situ) PMID:11430694; 1 more
- Axin2 (axin 2): (TS15, RNA in situ) PMID:29037931
- Bmpr1b (bone morphogenetic protein receptor, type 1B): (TS20, RNA in situ) PMID:7750489
- Casp3 (caspase 3): (TS20, immunohistochemistry) PMID:32994164; (TS22, immunohistochemistry) PMID:32994164
- Cdh1 (cadherin 1): (TS17, immunohistochemistry) PMID:19100728; (TS19, immunohistochemistry) PMID:19100728; 2 more
- Cdx2 (caudal type homeobox 2): (TS19, immunohistochemistry) PMID:19100728; (TS17, immunohistochemistry) PMID:19100728; 1 more
- Dgkq (diacylglycerol kinase, theta): (TS22, immunohistochemistry) PMID:24079595
- Edn1 (endothelin 1): (TS17, RNA in situ) PMID:8575440
- Foxa2 (forkhead box A2): (TS15, immunohistochemistry) PMID:20108349; (TS14, immunohistochemistry) PMID:20108349; 2 more
- Gata4 (GATA binding protein 4): (TS20, knock-in reporter) PMID:30530745; (TS15, knock-in reporter) PMID:30530745
- Gata5 (GATA binding protein 5): (TS20, RNA in situ) PMID:9119112; (TS15, RNA in situ) PMID:9119112
- Gata6 (GATA binding protein 6): (TS20, immunohistochemistry) PMID:14516673
- Gpx7 (glutathione peroxidase 7): (TS23, RNA in situ) PMID:21267068
- Grb14 (growth factor receptor bound protein 14): (TS22, immunohistochemistry) PMID:39343875
- Grb7 (growth factor receptor bound protein 7): (TS22, immunohistochemistry) PMID:39343875
- Hnf1b (HNF1 homeobox B): (TS15, knock-in reporter) PMID:10518496; (TS16, knock-in reporter) PMID:10518496
- Hnf4a (hepatic nuclear factor 4, alpha): (TS15, immunohistochemistry) PMID:16618389
- Id2 (inhibitor of DNA binding 2): (TS15, RNA in situ) PMID:29037931
- Ihh (Indian hedgehog): (TS22, RNA in situ) PMID:7589793; (TS20, RNA in situ) PMID:7589793
- Klf5 (Kruppel-like transcription factor 5): (TS15, RNA in situ) PMID:17576135
- Lpar2 (lysophosphatidic acid receptor 2): (TS20, RNA in situ) PMID:18924241
- Mcc (mutated in colorectal cancers): (TS15, knock-in reporter) PMID:22016184
- Ndrg1 (N-myc downstream regulated gene 1): (TS22, RNA in situ) PMID:10581191
- Neo1 (neogenin): (TS22, immunohistochemistry) PMID:16552762
- Nepn (nephrocan): (TS14, RNA in situ) PMID:22008794
- Nsd2 (nuclear receptor binding SET domain protein 2): (TS21, RNA in situ) PMID:9618163
- Pbx1 (pre B cell leukemia homeobox 1): (TS15, immunohistochemistry) PMID:11118899
- Pkhd1 (polycystic kidney and hepatic disease 1): (TS17, RNA in situ) PMID:14983006; (TS17, immunohistochemistry) PMID:14983006
- Prdm1 (PR domain containing 1, with ZNF domain): (TS15, immunohistochemistry) PMID:12204275; (TS16, immunohistochemistry) PMID:12204275
- Ptprk (protein tyrosine phosphatase receptor type K): (TS22, RNA in situ) PMID:9510027
- Rab20 (RAB20, member RAS oncogene family): (TS22, immunohistochemistry) PMID:8583936
- Rarb (retinoic acid receptor, beta): (TS20, RNA in situ) PMID:1966045
- Rbl1 (RB transcriptional corepressor like 1): (TS21, RNA in situ) PMID:9150384
- Ror2 (receptor tyrosine kinase-like orphan receptor 2): (TS17, immunohistochemistry) PMID:32994164; (TS22, immunohistochemistry) PMID:32994164; 6 more
- Ryk (receptor-like tyrosine kinase): (TS17, RNA in situ) PMID:32994164; (TS19, RNA in situ) PMID:32994164; 3 more
- Scrib (scribbled planar cell polarity): (TS17, RNA in situ) PMID:12499390
- Shh (sonic hedgehog signaling molecule): (TS17, RNA in situ) PMID:20145239; (TS20, RNA in situ) PMID:7589793
- Sinhcaf (SIN3-HDAC complex associated factor): (TS20, RNA in situ) PMID:30070635
- Smad4 (SMAD family member 4): (TS23, RNA in situ) PMID:11231077
- Smad6 (SMAD family member 6): (TS23, RNA in situ) PMID:11231077
- Smad7 (SMAD family member 7): (TS23, RNA in situ) PMID:11231077
- Sox11 (SRY (sex determining region Y)-box 11): (TS22, RNA in situ) PMID:18403418; (TS15, RNA in situ) PMID:20596238
- Sox12 (SRY (sex determining region Y)-box 12): (TS22, RNA in situ) PMID:18403418
- Sox4 (SRY (sex determining region Y)-box 4): (TS22, RNA in situ) PMID:18403418; (TS15, RNA in situ) PMID:20596238
- Syt1 (synaptotagmin I): (TS23, RNA in situ) PMID:21267068
- Tle3 (transducin-like enhancer of split 3): (TS15, immunohistochemistry) PMID:20108349
- Trim37 (tripartite motif-containing 37): (TS22, RNA in situ) PMID:11578880
- Vangl2 (VANGL planar cell polarity 2): (TS14, immunohistochemistry) PMID:16962386; (TS19, immunohistochemistry) PMID:19100728
- Vasn (vasorin): (TS17, knock-in reporter) PMID:22426063
- Zeb1 (zinc finger E-box binding homeobox 1): (TS15, knock-in reporter) PMID:16598713; (TS17, knock-in reporter) PMID:16598713

Further genes annotated to more specific terms (31):
- Apob (apolipoprotein B)
- Asah2 (N-acylsphingosine amidohydrolase 2)
- Atp1b1 (ATPase, Na+/K+ transporting, beta 1 polypeptide)
- Bco1 (beta-carotene oxygenase 1)
- Cd34 (CD34 antigen)
- Ctnnb1 (catenin beta 1)
- Dsc2 (desmocollin 2)
- Ezr (ezrin)
- Fgf9 (fibroblast growth factor 9)
- Fgfr1 (fibroblast growth factor receptor 1)
- Fgfr2 (fibroblast growth factor receptor 2)
- Isl1 (ISL1 transcription factor, LIM/homeodomain)
- Kin (Kin17 DNA and RNA binding protein)
- Krt19 (keratin 19)
- Malrd1 (MAM and LDL receptor class A domain containing 1)
- Map3k7 (mitogen-activated protein kinase kinase kinase 7)
- Mki67 (antigen identified by monoclonal antibody Ki 67)
- Nherf1 (NHERF family PDZ scaffold protein 1)
- Ocln (occludin)
- Pls1 (plastin 1 (I-isoform))
- Psap (prosaposin)
- Ptprh (protein tyrosine phosphatase receptor type H)
- Rbm8a2 (RNA binding motif protein 8A2)
- Reg3b (regenerating islet-derived 3 beta)
- Reg3g (regenerating islet-derived 3 gamma)
- Slc1a4 (solute carrier family 1 (glutamate/neutral amino acid transporter), member 4)
- Smad3 (SMAD family member 3)
- Spry2 (sprouty RTK signaling antagonist 2)
- Sst (somatostatin)
- Stau1 (staufen double-stranded RNA binding protein 1)
- Tjp1 (tight junction protein 1)
